Organism: Homo sapiens
Source: Enrichr library lncHUB lncRNA Co-Expression
Set type: genes whose expression correlates most with the named gene across public RNA-seq samples
Resource: https://amp.pharm.mssm.edu/lnchub/

Genes (100):
- AGBL5 (AGBL carboxypeptidase 5)
- ALG1L2 (ALG1 chitobiosyldiphosphodolichol beta-mannosyltransferase like 2)
- ARHGAP39 (Rho GTPase activating protein 39)
- ATP6V1B1 (ATPase H+ transporting V1 subunit B1)
- BANF1 (barrier to autointegration nuclear assembly factor 1)
- BBLN (bublin coiled coil protein)
- BCAM (basal cell adhesion molecule (Lutheran blood group))
- C19orf81 (chromosome 19 open reading frame 81)
- C20orf204 (chromosome 20 open reading frame 204)
- CATSPERH (catsper channel auxiliary subunit eta)
- CLDN3 (claudin 3)
- CMTM7 (CKLF like MARVEL transmembrane domain containing 7)
- CRIP2 (cysteine rich protein 2)
- CTU1 (cytosolic thiouridylase subunit 1)
- CTXN1 (cortexin 1)
- DDA1 (DET1 and DDB1 associated 1)
- DOK5 (docking protein 5)
- DOK7 (docking protein 7)
- DUSP28 (dual specificity phosphatase 28)
- DYRK1B (dual specificity tyrosine phosphorylation regulated kinase 1B)
- EMX2 (empty spiracles homeobox 2)
- F8A2 (coagulation factor VIII associated 2)
- FAM90A1 (family with sequence similarity 90 member A1)
- FCHO1 (FCH and mu domain containing endocytic adaptor 1)
- FGF18 (fibroblast growth factor 18)
- FIBP (FGF1 intracellular binding protein)
- FOLR1 (folate receptor alpha)
- FOXO6 (forkhead box O6)
- GARIN5A (golgi associated RAB2 interactor 5A)
- GET3 (guided entry of tail-anchored proteins factor 3, ATPase)
- GPR39 (G protein-coupled receptor 39)
- HIGD2A (HIG1 hypoxia inducible domain family member 2A)
- HOXC4 (homeobox C4)
- HOXC5 (homeobox C5)
- HOXD3 (homeobox D3)
- HOXD4 (homeobox D4)
- HSF1 (heat shock transcription factor 1)
- IER5L (immediate early response 5 like)
- IRF2BPL (interferon regulatory factor 2 binding protein like)
- KCNK15 (potassium two pore domain channel subfamily K member 15)
- KLHL14 (kelch like family member 14)
- KLK6 (kallikrein related peptidase 6)
- KLK7 (kallikrein related peptidase 7)
- LDOC1 (LDOC1 regulator of NFKB signaling)
- LEMD1 (LEM domain containing 1)
- LIPT2 (lipoyl(octanoyl) transferase 2)
- LTC4S (leukotriene C4 synthase)
- LY6E (lymphocyte antigen 6 family member E)
- LYPD1 (LY6/PLAUR domain containing 1)
- LYPD6B (LY6/PLAUR domain containing 6B)
- MAP1S (microtubule associated protein 1S)
- MED25 (mediator complex subunit 25)
- MEIS1 (Meis homeobox 1)
- MOSPD3 (motile sperm domain containing 3)
- MRPL3 (mitochondrial ribosomal protein L3)
- MUC16 (mucin 16, cell surface associated)
- MYL6B (myosin light chain 6B)
- NBDY (negative regulator of P-body association)
- NDUFA7 (NADH:ubiquinone oxidoreductase subunit A7)
- NPR1 (natriuretic peptide receptor 1)
- NR2F6 (nuclear receptor subfamily 2 group F member 6)
- NXNL2 (nucleoredoxin like 2)
- OST4 (oligosaccharyltransferase complex subunit 4, non-catalytic)
- OTUB1 (OTU deubiquitinase, ubiquitin aldehyde binding 1)
- PARS2 (prolyl-tRNA synthetase 2, mitochondrial)
- PCIF1 (phosphorylated CTD interacting factor 1)
- PGLS (6-phosphogluconolactonase)
- PNOC (prepronociceptin)
- PRR7 (proline rich 7, synaptic)
- PRRT3 (proline rich transmembrane protein 3)
- RBM38 (RNA binding motif protein 38)
- RFX1 (regulatory factor X1)
- RHEB (Ras homolog, mTORC1 binding)
- RNF5 (ring finger protein 5)
- RPS10 (ribosomal protein S10)
- RPS10-NUDT3 (RPS10-NUDT3 readthrough)
- SAMD10 (sterile alpha motif domain containing 10)
- SOX12 (SRY-box transcription factor 12)
- SOX17 (SRY-box transcription factor 17)
- SPON1 (spondin 1)
- SSBP4 (single stranded DNA binding protein 4)
- ST6GALNAC5 (ST6 N-acetylgalactosaminide alpha-2,6-sialyltransferase 5)
- TATDN1 (TatD DNase domain containing 1)
- TMEM179B (transmembrane protein 179B)
- TMEM223 (transmembrane protein 223)
- TMEM238 (transmembrane protein 238)
- VDAC2 (voltage dependent anion channel 2)
- WNT10A (Wnt family member 10A)
- WT1 (WT1 transcription factor)
- ZBTB45 (zinc finger and BTB domain containing 45)
- ZFP92 (ZFP92 zinc finger protein)
- ZFPL1 (zinc finger protein like 1)
- ZNF414 (zinc finger protein 414)
- ZNF467 (zinc finger protein 467)
- ZNF503 (zinc finger protein 503)
- ZNF579 (zinc finger protein 579)
- ZNF580 (zinc finger protein 580)
- ZNF628 (zinc finger protein 628)
- ZNF771 (zinc finger protein 771)
- ZSWIM4 (zinc finger SWIM-type containing 4)

Set: KCNK15-AS1
